Set: MP:0000780 abnormal corpus callosum morphology
Species: Mus musculus
Database: Enrichr library MGI Mammalian Phenotype 2017
Set type: genes associated with a phenotype

Genes (53):
Abi2, Arx, Bmi1, Canx, Cd81, Chd7, Clcn2, Cntnap2, Csf1r, Dclk1, Dhcr7, Dscam, Efnb1, Emx1, Fgfr2, Galc, Hesx1, Hsf1, Hspa5, Ireb2, Itsn1, Klf7, Lynx1, Map1b, Mapk8ip3,
Marchf7, Mid1, Msi1, Napa, Nfia, Nfib, Nfix, Nos2, Npas3, Nr2f1, Nrp1, Pfdn1, Mbp, Rab18, Robo1, Slc12a6, Slc17a5, Slc33a1, Sox3, Srrm4, Tert, Tmem67, Tsku, Tubb3, Vangl2,
Vax1, Zdhhc13, Zfp423
